GO0060501 positive regulation of epithelial cell proliferation involved in lung morphogenesis
Rattus norvegicus, miEAA, miRWalk GO mature

microRNAs (1):
- rno-miR-494-3p
